# N-acetylgalactosamine-6-phosphate deacetylase activity

Organism: Homo sapiens
Source: Gene Ontology annotations
Aspect: molecular function
Evidence codes: IDA direct assay

Catalysis of the reaction: H2O + N-acetyl-D-galactosamine 6-phosphate = acetate + D-galactosamine 6-phosphate.

Shown not to apply (1):
- AMDHD2 (amidohydrolase domain containing 2): enables, IDA PMID:35229715

Identifier: GO:0047419
Parent terms: is a hydrolase activity, acting on carbon-nitrogen (but not peptide) bonds, in linear amides; is a deacetylase activity
